Cell type: Sertoli cell, Fetal gonad
Species: Homo sapiens
Database: CellMarker 2.0
Cell Ontology: CL:0000216
Papers: Single-Cell RNA-Seq Analysis Maps Development of Human Germline Cells and Gonadal Niche Interactions. Cell stem cell 2017 (PMID 28457750)
Tissue: Fetal gonad
Condition: normal

Marker genes (466):
- A2ML1: single-cell sequencing (PMID 28457750)
- ABCC5: single-cell sequencing (PMID 28457750)
- ABRACL: single-cell sequencing (PMID 28457750)
- ACSL4: single-cell sequencing (PMID 28457750)
- ACSS1: single-cell sequencing (PMID 28457750)
- ACYP2: single-cell sequencing (PMID 28457750)
- ADGRG1: single-cell sequencing (PMID 28457750)
- ALDH1A1: single-cell sequencing (PMID 28457750)
- AMH: single-cell sequencing (PMID 28457750)
- AMHR2: single-cell sequencing (PMID 28457750)
- AMIGO2: single-cell sequencing (PMID 28457750)
- ANG: single-cell sequencing (PMID 28457750)
- ANKH: single-cell sequencing (PMID 28457750)
- ANKRD18A: single-cell sequencing (PMID 28457750)
- ANKRD6: single-cell sequencing (PMID 28457750)
- AP1G1: single-cell sequencing (PMID 28457750)
- APOA1 (apolipoprotein A1): single-cell sequencing (PMID 28457750)
- APOBEC3G: single-cell sequencing (PMID 28457750)
- ARAP2: single-cell sequencing (PMID 28457750)
- ARHGAP18: single-cell sequencing (PMID 28457750)
- ARHGEF10: single-cell sequencing (PMID 28457750)
- ARNT2: single-cell sequencing (PMID 28457750)
- ASS1: single-cell sequencing (PMID 28457750)
- ASTN2: single-cell sequencing (PMID 28457750)
- ATP11A: single-cell sequencing (PMID 28457750)
- ATP1A1: single-cell sequencing (PMID 28457750)
- ATP1B1: single-cell sequencing (PMID 28457750)
- ATP2B4: single-cell sequencing (PMID 28457750)
- ATP5MK (ATP synthase membrane subunit k): reported as USMG5; single-cell sequencing (PMID 28457750)
- AXL: single-cell sequencing (PMID 28457750)
- B3GNT2: single-cell sequencing (PMID 28457750)
- BAG2: single-cell sequencing (PMID 28457750)
- BBX: single-cell sequencing (PMID 28457750)
- BCAT2: single-cell sequencing (PMID 28457750)
- BEX1: single-cell sequencing (PMID 28457750)
- BEX2: single-cell sequencing (PMID 28457750)
- BEX4: single-cell sequencing (PMID 28457750)
- BEX5: single-cell sequencing (PMID 28457750)
- BLOC1S1: single-cell sequencing (PMID 28457750)
- BRICD5 (BRICHOS domain containing 5): single-cell sequencing (PMID 28457750)
- BTF3L4: single-cell sequencing (PMID 28457750)
- BTG2: single-cell sequencing (PMID 28457750)
- C1orf115: single-cell sequencing (PMID 28457750)
- C1orf141: single-cell sequencing (PMID 28457750)
- C21orf91: single-cell sequencing (PMID 28457750)
- CACNA2D3: single-cell sequencing (PMID 28457750)
- CADM1: single-cell sequencing (PMID 28457750)
- CAMSAP3 (calmodulin regulated spectrin associated protein family member 3): single-cell sequencing (PMID 28457750)
- CAMTA1: single-cell sequencing (PMID 28457750)
- CARMIL1: reported as LRRC16A; single-cell sequencing (PMID 28457750)
- CCDC28B: single-cell sequencing (PMID 28457750)
- CCNDBP1: single-cell sequencing (PMID 28457750)
- CD55: single-cell sequencing (PMID 28457750)
- CD58: single-cell sequencing (PMID 28457750)
- CDH19: single-cell sequencing (PMID 28457750)
- CDH2: single-cell sequencing (PMID 28457750)
- CDK2AP2: single-cell sequencing (PMID 28457750)
- CEMIP2: reported as TMEM2; single-cell sequencing (PMID 28457750)
- CFI: single-cell sequencing (PMID 28457750)
- CHPF: single-cell sequencing (PMID 28457750)
- CHST3 (carbohydrate sulfotransferase 3): single-cell sequencing (PMID 28457750)
- CITED1: single-cell sequencing (PMID 28457750)
- CKB: single-cell sequencing (PMID 28457750)
- CLCN3: single-cell sequencing (PMID 28457750)
- CLDN11: single-cell sequencing (PMID 28457750)
- CLEC18A: single-cell sequencing (PMID 28457750)
- CLEC18B: single-cell sequencing (PMID 28457750)
- CLEC4M: single-cell sequencing (PMID 28457750)
- CLU: single-cell sequencing (PMID 28457750)
- CMAS: single-cell sequencing (PMID 28457750)
- CMC4: single-cell sequencing (PMID 28457750)
- CMTR1: single-cell sequencing (PMID 28457750)
- CNDP2: single-cell sequencing (PMID 28457750)
- COL2A1: single-cell sequencing (PMID 28457750)
- COMT: single-cell sequencing (PMID 28457750)
- COPE: single-cell sequencing (PMID 28457750)
- CORO2A: single-cell sequencing (PMID 28457750)
- CPE: single-cell sequencing (PMID 28457750)
- CPNE5: single-cell sequencing (PMID 28457750)
- CPT1A (carnitine palmitoyltransferase 1A): single-cell sequencing (PMID 28457750)
- CPVL: single-cell sequencing (PMID 28457750)
- CRTC3: single-cell sequencing (PMID 28457750)
- CSDC2: single-cell sequencing (PMID 28457750)
- CST3: single-cell sequencing (PMID 28457750)
- CTSA: single-cell sequencing (PMID 28457750)
- CTSV: single-cell sequencing (PMID 28457750)
- CUL1: single-cell sequencing (PMID 28457750)
- CUL4B: single-cell sequencing (PMID 28457750)
- CXADR: single-cell sequencing (PMID 28457750)
- CXXC5 (CXXC finger protein 5): single-cell sequencing (PMID 28457750)
- CYFIP2: single-cell sequencing (PMID 28457750)
- CYP11A1: single-cell sequencing (PMID 28457750)
- CYP27A1: single-cell sequencing (PMID 28457750)
- CYRIB: reported as FAM49B; single-cell sequencing (PMID 28457750)
- DAG1 (dystroglycan 1): single-cell sequencing (PMID 28457750)
- DAND5: single-cell sequencing (PMID 28457750)
- DDX24: single-cell sequencing (PMID 28457750)
- DISP1: single-cell sequencing (PMID 28457750)
- DMD: single-cell sequencing (PMID 28457750)
- DMRT1: single-cell sequencing (PMID 28457750)
- DNAJB1: single-cell sequencing (PMID 28457750)
- DNAJC15: single-cell sequencing (PMID 28457750)
- DNM2: single-cell sequencing (PMID 28457750)
- DPP7: single-cell sequencing (PMID 28457750)
- DPYSL3: single-cell sequencing (PMID 28457750)
- DRC9: single-cell sequencing (PMID 28457750)
- DSC2: single-cell sequencing (PMID 28457750)
- DSP: single-cell sequencing (PMID 28457750)
- DST: single-cell sequencing (PMID 28457750)
- DUSP23: single-cell sequencing (PMID 28457750)
- DYNLL1: single-cell sequencing (PMID 28457750)
- ECH1: single-cell sequencing (PMID 28457750)
- EDEM2: single-cell sequencing (PMID 28457750)
- EEIG1: single-cell sequencing (PMID 28457750)
- ELOVL2: single-cell sequencing (PMID 28457750)
- ENDOD1: single-cell sequencing (PMID 28457750)
- ENTPD6: single-cell sequencing (PMID 28457750)
- EPCAM: single-cell sequencing (PMID 28457750)
- EPHB1: single-cell sequencing (PMID 28457750)
- ERBB3: single-cell sequencing (PMID 28457750)
- ERBB4: single-cell sequencing (PMID 28457750)
- ESYT1: single-cell sequencing (PMID 28457750)
- ETNK2: single-cell sequencing (PMID 28457750)
- F11R: single-cell sequencing (PMID 28457750)
- F8 (coagulation factor VIII): single-cell sequencing (PMID 28457750)
- FAM111A: single-cell sequencing (PMID 28457750)
- FATE1: single-cell sequencing (PMID 28457750)
- FBXL20 (F-box and leucine rich repeat protein 20): single-cell sequencing (PMID 28457750)
- FBXO34 (F-box protein 34): single-cell sequencing (PMID 28457750)
- FDXR: single-cell sequencing (PMID 28457750)
- FHOD3: single-cell sequencing (PMID 28457750)
- FLNB: single-cell sequencing (PMID 28457750)
- FLYWCH2: single-cell sequencing (PMID 28457750)
- FNTA: single-cell sequencing (PMID 28457750)
- FOXO3: single-cell sequencing (PMID 28457750)
- FRMPD1: single-cell sequencing (PMID 28457750)
- FRZB: single-cell sequencing (PMID 28457750)
- FSCN1: single-cell sequencing (PMID 28457750)
- FSTL3: single-cell sequencing (PMID 28457750)
- FZD3: single-cell sequencing (PMID 28457750)
- G6PD: single-cell sequencing (PMID 28457750)
- GADD45G (growth arrest and DNA damage inducible gamma): single-cell sequencing (PMID 28457750)
- GALNT18 (polypeptide N-acetylgalactosaminyltransferase 18): single-cell sequencing (PMID 28457750)
- GAS6 (growth arrest specific 6): single-cell sequencing (PMID 28457750)
- GAS7 (growth arrest specific 7): single-cell sequencing (PMID 28457750)
- GATA5: single-cell sequencing (PMID 28457750)
- GATA6: single-cell sequencing (PMID 28457750)
- GATA6-AS1: single-cell sequencing (PMID 28457750)
- GATM: single-cell sequencing (PMID 28457750)
- GBP2: single-cell sequencing (PMID 28457750)
- GDF3: single-cell sequencing (PMID 28457750)
- GET4 (guided entry of tail-anchored proteins factor 4): single-cell sequencing (PMID 28457750)
- GFUS: reported as TSTA3; single-cell sequencing (PMID 28457750)
- GGT1: single-cell sequencing (PMID 28457750)
- GLCCI1: single-cell sequencing (PMID 28457750)
- GMPR: single-cell sequencing (PMID 28457750)
- GNAI1: single-cell sequencing (PMID 28457750)
- GNG2: single-cell sequencing (PMID 28457750)
- GNG7: single-cell sequencing (PMID 28457750)
- GPC1: single-cell sequencing (PMID 28457750)
- GPRC5B: single-cell sequencing (PMID 28457750)
- GRN: single-cell sequencing (PMID 28457750)
- GSDME: reported as DFNA5; single-cell sequencing (PMID 28457750)
- GSE1: single-cell sequencing (PMID 28457750)
- GSTA1: single-cell sequencing (PMID 28457750)
- GSTA4: single-cell sequencing (PMID 28457750)
- GSTM4: single-cell sequencing (PMID 28457750)
- HACD1: single-cell sequencing (PMID 28457750)
- HDIP1: single-cell sequencing (PMID 28457750)
- HERC5: single-cell sequencing (PMID 28457750)
- HID1: single-cell sequencing (PMID 28457750)
- HIGD2A: single-cell sequencing (PMID 28457750)
- HK2: single-cell sequencing (PMID 28457750)
- HLTF: single-cell sequencing (PMID 28457750)
- HMGN5: single-cell sequencing (PMID 28457750)
- HPRT1: single-cell sequencing (PMID 28457750)
- HR: single-cell sequencing (PMID 28457750)
- HS6ST1: single-cell sequencing (PMID 28457750)
- HSD17B3: single-cell sequencing (PMID 28457750)
- HSPA1A: single-cell sequencing (PMID 28457750)
- HSPA4L: single-cell sequencing (PMID 28457750)
- HUWE1: single-cell sequencing (PMID 28457750)
- IDH3A: single-cell sequencing (PMID 28457750)
- IFI27L1: single-cell sequencing (PMID 28457750)
- IFI6 (interferon alpha inducible protein 6): single-cell sequencing (PMID 28457750)
- IGF1R: single-cell sequencing (PMID 28457750)
- IKBKG: single-cell sequencing (PMID 28457750)
- IL32: single-cell sequencing (PMID 28457750)
- IL6R: single-cell sequencing (PMID 28457750)
- ILDR2: single-cell sequencing (PMID 28457750)
- INHA: single-cell sequencing (PMID 28457750)
- INHBB: single-cell sequencing (PMID 28457750)
- INSR: single-cell sequencing (PMID 28457750)
- INTS6L: reported as DDX26B; single-cell sequencing (PMID 28457750)
- IQCK: single-cell sequencing (PMID 28457750)
- IRF4: reported as MUM1; single-cell sequencing (PMID 28457750)
- ISYNA1: single-cell sequencing (PMID 28457750)
- ITGA6: single-cell sequencing (PMID 28457750)
- ITGB5: single-cell sequencing (PMID 28457750)
- ITPRID2: reported as SSFA2; single-cell sequencing (PMID 28457750)
- IVNS1ABP (influenza virus NS1A binding protein): single-cell sequencing (PMID 28457750)
- JAM2: single-cell sequencing (PMID 28457750)
- JCAD: reported as KIAA1462; single-cell sequencing (PMID 28457750)
- JUP: single-cell sequencing (PMID 28457750)
- KIAA1958: single-cell sequencing (PMID 28457750)
- KIF21A: single-cell sequencing (PMID 28457750)
- KIF5C: single-cell sequencing (PMID 28457750)
- KLHDC8B: single-cell sequencing (PMID 28457750)
- KLHL15: single-cell sequencing (PMID 28457750)
- KLHL23: single-cell sequencing (PMID 28457750)
- KLRK1-AS1: single-cell sequencing (PMID 28457750)
- KRT8: single-cell sequencing (PMID 28457750)
- KTN1: single-cell sequencing (PMID 28457750)
- LAMA1: single-cell sequencing (PMID 28457750)
- LAMA3: single-cell sequencing (PMID 28457750)
- LCMT1: single-cell sequencing (PMID 28457750)
- LGR4: single-cell sequencing (PMID 28457750)
- LIMCH1: single-cell sequencing (PMID 28457750)
- LIMS2: single-cell sequencing (PMID 28457750)
- LIPH: single-cell sequencing (PMID 28457750)
- LMBR1: single-cell sequencing (PMID 28457750)
- LMBR1L (limb development membrane protein 1 like): single-cell sequencing (PMID 28457750)
- LOC101927204: single-cell sequencing (PMID 28457750)
- LOC643201: single-cell sequencing (PMID 28457750)
- LPCAT1: reported as AGPAT9; single-cell sequencing (PMID 28457750)
- LRP8: single-cell sequencing (PMID 28457750)
- MAGEB1: single-cell sequencing (PMID 28457750)
- MAP1B: single-cell sequencing (PMID 28457750)
- MAP3K21: single-cell sequencing (PMID 28457750)
- MAPRE3: single-cell sequencing (PMID 28457750)
- MASTL (microtubule associated serine/threonine kinase like): single-cell sequencing (PMID 28457750)
- MBNL2: single-cell sequencing (PMID 28457750)
- MBOAT7: single-cell sequencing (PMID 28457750)
- ME1: single-cell sequencing (PMID 28457750)
- MED25: single-cell sequencing (PMID 28457750)
- MGST2: single-cell sequencing (PMID 28457750)
- MGST3: single-cell sequencing (PMID 28457750)
- MIA2: reported as CTAGE5; single-cell sequencing (PMID 28457750)
- MID1IP1: single-cell sequencing (PMID 28457750)
- MLF1: single-cell sequencing (PMID 28457750)
- MMP15: single-cell sequencing (PMID 28457750)
- MPPED2 (metallophosphoesterase domain containing 2): single-cell sequencing (PMID 28457750)
- MRPL16: single-cell sequencing (PMID 28457750)
- MRPL23: single-cell sequencing (PMID 28457750)
- MRPL54: single-cell sequencing (PMID 28457750)
- MTM1: single-cell sequencing (PMID 28457750)
- MTRNR2L2 (MT-RNR2 like 2 (pseudogene)): single-cell sequencing (PMID 28457750)
- MTRNR2L8: single-cell sequencing (PMID 28457750)
- MTRNR2L9 (MT-RNR2 like 9 (pseudogene)): single-cell sequencing (PMID 28457750)
- MTSS1: single-cell sequencing (PMID 28457750)
- MVP: single-cell sequencing (PMID 28457750)
- MYEF2: single-cell sequencing (PMID 28457750)
- MYLK3: single-cell sequencing (PMID 28457750)
- MYO10: single-cell sequencing (PMID 28457750)
- MYO5C: single-cell sequencing (PMID 28457750)
- MYO6: single-cell sequencing (PMID 28457750)
- MYO9B: single-cell sequencing (PMID 28457750)
- MYOM3: single-cell sequencing (PMID 28457750)
- NABP1: single-cell sequencing (PMID 28457750)
- NANS: single-cell sequencing (PMID 28457750)
- NAV2: single-cell sequencing (PMID 28457750)
- NAXE: reported as APOA1BP; single-cell sequencing (PMID 28457750)
- NCK2: single-cell sequencing (PMID 28457750)
- NEAT1: single-cell sequencing (PMID 28457750)
- NEDD9: single-cell sequencing (PMID 28457750)
- NICOL1: single-cell sequencing (PMID 28457750)
- NIPAL3: single-cell sequencing (PMID 28457750)
- NKX3-1: single-cell sequencing (PMID 28457750)
- NMT2: single-cell sequencing (PMID 28457750)
- NOSTRIN: single-cell sequencing (PMID 28457750)
- NR6A1: single-cell sequencing (PMID 28457750)
- NRIP1: single-cell sequencing (PMID 28457750)
- NTNG2: single-cell sequencing (PMID 28457750)
- NUDT10: single-cell sequencing (PMID 28457750)
- NUDT11: single-cell sequencing (PMID 28457750)
- NXF3: single-cell sequencing (PMID 28457750)
- NXT2: single-cell sequencing (PMID 28457750)
- NYNRIN: single-cell sequencing (PMID 28457750)
- OBSL1 (obscurin like cytoskeletal adaptor 1): single-cell sequencing (PMID 28457750)
- OPTN: single-cell sequencing (PMID 28457750)
- OSBPL11: single-cell sequencing (PMID 28457750)
- PABIR2: reported as FAM122B; single-cell sequencing (PMID 28457750)
- PABIR3: reported as FAM122C; single-cell sequencing (PMID 28457750)
- PACRG: single-cell sequencing (PMID 28457750)
- PCED1B: single-cell sequencing (PMID 28457750)
- PDE4DIP: single-cell sequencing (PMID 28457750)
- PDK3: single-cell sequencing (PMID 28457750)
- PDPN: single-cell sequencing (PMID 28457750)
- PEBP1: single-cell sequencing (PMID 28457750)
- PHF24: single-cell sequencing (PMID 28457750)
- PHGDH: single-cell sequencing (PMID 28457750)
- PLA2G12A: single-cell sequencing (PMID 28457750)
- PLAAT3: reported as PLA2G16; single-cell sequencing (PMID 28457750)
- PLCE1: single-cell sequencing (PMID 28457750)
- PLEKHB1: single-cell sequencing (PMID 28457750)
- PLEKHG1: single-cell sequencing (PMID 28457750)
- PLEKHJ1: single-cell sequencing (PMID 28457750)
- PLLP: single-cell sequencing (PMID 28457750)
- PLOD3: single-cell sequencing (PMID 28457750)
- PLXNC1: single-cell sequencing (PMID 28457750)
- PNCK: single-cell sequencing (PMID 28457750)
- POMC: single-cell sequencing (PMID 28457750)
- PPA1: single-cell sequencing (PMID 28457750)
- PPIF: single-cell sequencing (PMID 28457750)
- PPM1K: single-cell sequencing (PMID 28457750)
- PPP1R12B: single-cell sequencing (PMID 28457750)
- PPP1R15A: single-cell sequencing (PMID 28457750)
- PPP1R9A: single-cell sequencing (PMID 28457750)
- PRAME: single-cell sequencing (PMID 28457750)
- PRDX1: single-cell sequencing (PMID 28457750)
- PRDX4: single-cell sequencing (PMID 28457750)
- PRDX6: single-cell sequencing (PMID 28457750)
- PREX1: single-cell sequencing (PMID 28457750)
- PRKD1: single-cell sequencing (PMID 28457750)
- PRND: single-cell sequencing (PMID 28457750)
- PRNP: single-cell sequencing (PMID 28457750)
- PRPS2 (phosphoribosyl pyrophosphate synthetase 2): single-cell sequencing (PMID 28457750)
- PRPSAP1: single-cell sequencing (PMID 28457750)
- PRUNE2: single-cell sequencing (PMID 28457750)
- PSME4: single-cell sequencing (PMID 28457750)
- PTBP3: single-cell sequencing (PMID 28457750)
- PTGDS (prostaglandin D2 synthase): single-cell sequencing (PMID 28457750)
- PTP4A1: single-cell sequencing (PMID 28457750)
- PTPRE: single-cell sequencing (PMID 28457750)
- PTPRF: single-cell sequencing (PMID 28457750)
- RAB13: single-cell sequencing (PMID 28457750)
- RAB20: single-cell sequencing (PMID 28457750)
- RAD21 (RAD21 cohesin complex component): single-cell sequencing (PMID 28457750)
- RASL12: single-cell sequencing (PMID 28457750)
- RBBP7: single-cell sequencing (PMID 28457750)
- RDX: single-cell sequencing (PMID 28457750)
- REEP1: single-cell sequencing (PMID 28457750)
- REEP6: single-cell sequencing (PMID 28457750)
- REL: single-cell sequencing (PMID 28457750)
- RELL1: single-cell sequencing (PMID 28457750)
- RIC3: single-cell sequencing (PMID 28457750)
- RNASE1: single-cell sequencing (PMID 28457750)
- RNASE4: single-cell sequencing (PMID 28457750)
- RTL9: reported as RGAG1; single-cell sequencing (PMID 28457750)
- RTRAF (RNA transcription, translation and transport factor): reported as C14orf166; single-cell sequencing (PMID 28457750)
- RUFY3: single-cell sequencing (PMID 28457750)
- S100A10: single-cell sequencing (PMID 28457750)
- SAT1: single-cell sequencing (PMID 28457750)
- SCML2: single-cell sequencing (PMID 28457750)
- SCN9A: single-cell sequencing (PMID 28457750)
- SCRN1: single-cell sequencing (PMID 28457750)
- SDC4: single-cell sequencing (PMID 28457750)
- SDK2: single-cell sequencing (PMID 28457750)
- SEC14L1: single-cell sequencing (PMID 28457750)
- SEMA7A: single-cell sequencing (PMID 28457750)
- SEPTIN6: reported as Sep6; single-cell sequencing (PMID 28457750)
- SERPINA5: single-cell sequencing (PMID 28457750)
- SERPINB1: single-cell sequencing (PMID 28457750)
- SERPINB9 (serpin family B member 9): single-cell sequencing (PMID 28457750)
- SERPINF1: single-cell sequencing (PMID 28457750)
- SESN1 (sestrin 1): single-cell sequencing (PMID 28457750)
- SHTN1: single-cell sequencing (PMID 28457750)
- SLAIN1: single-cell sequencing (PMID 28457750)
- SLC1A6: single-cell sequencing (PMID 28457750)
- SLC25A36: single-cell sequencing (PMID 28457750)
- SLC25A4: single-cell sequencing (PMID 28457750)
- SLC25A5: single-cell sequencing (PMID 28457750)
- SLC27A3: single-cell sequencing (PMID 28457750)
- SLC27A6: single-cell sequencing (PMID 28457750)
- SLC2A14: single-cell sequencing (PMID 28457750)
- SLC39A14: single-cell sequencing (PMID 28457750)
- SLC3A2: single-cell sequencing (PMID 28457750)
- SLC41A1: single-cell sequencing (PMID 28457750)
- SLC43A3: single-cell sequencing (PMID 28457750)
- SLC4A2: single-cell sequencing (PMID 28457750)
- SLC4A3: single-cell sequencing (PMID 28457750)
- SLC4A7: single-cell sequencing (PMID 28457750)
- SLC52A3: single-cell sequencing (PMID 28457750)
- SLK: single-cell sequencing (PMID 28457750)
- SMARCA1: single-cell sequencing (PMID 28457750)
- SMARCA5: single-cell sequencing (PMID 28457750)
- SMIM1: single-cell sequencing (PMID 28457750)
- SMOC1: single-cell sequencing (PMID 28457750)
- SMPDL3B: single-cell sequencing (PMID 28457750)
- SMS: single-cell sequencing (PMID 28457750)
- SMYD2: single-cell sequencing (PMID 28457750)
- SNTA1: single-cell sequencing (PMID 28457750)
- SOX9: single-cell sequencing (PMID 28457750)
- SPECC1: single-cell sequencing (PMID 28457750)
- SPINT2: single-cell sequencing (PMID 28457750)
- SPOCK2: single-cell sequencing (PMID 28457750)
- SREK1IP1: single-cell sequencing (PMID 28457750)
- SRGAP1: single-cell sequencing (PMID 28457750)
- SRPK2: single-cell sequencing (PMID 28457750)
- SS18: single-cell sequencing (PMID 28457750)
- ST6GALNAC1: single-cell sequencing (PMID 28457750)
- STK10: single-cell sequencing (PMID 28457750)
- STK11IP: single-cell sequencing (PMID 28457750)
- STK24: single-cell sequencing (PMID 28457750)
- STXBP2: single-cell sequencing (PMID 28457750)
- SUSD3: single-cell sequencing (PMID 28457750)
- SVIP: single-cell sequencing (PMID 28457750)
- SYNE2: single-cell sequencing (PMID 28457750)
- SYNGR1: single-cell sequencing (PMID 28457750)
- SYNGR2: single-cell sequencing (PMID 28457750)
- SYT11: single-cell sequencing (PMID 28457750)
- TACSTD2: single-cell sequencing (PMID 28457750)
- TANC2: single-cell sequencing (PMID 28457750)
- TAOK1: single-cell sequencing (PMID 28457750)
- TAOK3 (TAO kinase 3): single-cell sequencing (PMID 28457750)
- TCEA3: single-cell sequencing (PMID 28457750)
- TCEAL2: single-cell sequencing (PMID 28457750)
- TCEAL5: single-cell sequencing (PMID 28457750)
- TECR: single-cell sequencing (PMID 28457750)
- TENT5C: reported as FAM46C; single-cell sequencing (PMID 28457750)
- TFF3: single-cell sequencing (PMID 28457750)
- TGIF1: single-cell sequencing (PMID 28457750)
- THEMIS2: single-cell sequencing (PMID 28457750)
- TINAGL1 (tubulointerstitial nephritis antigen like 1): single-cell sequencing (PMID 28457750)
- TJP1 (tight junction protein 1): single-cell sequencing (PMID 28457750)
- TLCD4: reported as TMEM56; single-cell sequencing (PMID 28457750)
- TM4SF18: single-cell sequencing (PMID 28457750)
- TMC5: single-cell sequencing (PMID 28457750)
- TMEM123: single-cell sequencing (PMID 28457750)
- TMEM176A: single-cell sequencing (PMID 28457750)
- TMEM176B (transmembrane protein 176B): single-cell sequencing (PMID 28457750)
- TMEM181: single-cell sequencing (PMID 28457750)
- TMEM41A: single-cell sequencing (PMID 28457750)
- TMEM97: single-cell sequencing (PMID 28457750)
- TMX4: single-cell sequencing (PMID 28457750)
- TNNI3: single-cell sequencing (PMID 28457750)
- TOX (thymocyte selection associated high mobility group box): single-cell sequencing (PMID 28457750)
- TP53INP1: single-cell sequencing (PMID 28457750)
- TPST2: single-cell sequencing (PMID 28457750)
- TRAPPC5: single-cell sequencing (PMID 28457750)
- TRIM16 (tripartite motif containing 16): single-cell sequencing (PMID 28457750)
- TRIM37: single-cell sequencing (PMID 28457750)
- TRIM47: single-cell sequencing (PMID 28457750)
- TRIM50: single-cell sequencing (PMID 28457750)
- TRIM55: single-cell sequencing (PMID 28457750)
- TRPC5OS: single-cell sequencing (PMID 28457750)
- TSLIG3A: single-cell sequencing (PMID 28457750)
- TSPAN13: single-cell sequencing (PMID 28457750)
- TSPAN7: single-cell sequencing (PMID 28457750)
- TSPYL2: single-cell sequencing (PMID 28457750)
- TSTD1: single-cell sequencing (PMID 28457750)
- TTC8: single-cell sequencing (PMID 28457750)
- TTYH1: single-cell sequencing (PMID 28457750)
- TUBA1A: single-cell sequencing (PMID 28457750)
- TUBB4B: single-cell sequencing (PMID 28457750)
- TXNDC17: single-cell sequencing (PMID 28457750)
- UCHL1: single-cell sequencing (PMID 28457750)
- UNC80: single-cell sequencing (PMID 28457750)
- USP13: single-cell sequencing (PMID 28457750)
- USP2: single-cell sequencing (PMID 28457750)
- VCL: single-cell sequencing (PMID 28457750)
- VPS35: single-cell sequencing (PMID 28457750)
- VWA5A: single-cell sequencing (PMID 28457750)
- WIPF3: single-cell sequencing (PMID 28457750)
- WNT6 (Wnt family member 6): single-cell sequencing (PMID 28457750)
- WT1: single-cell sequencing (PMID 28457750)
- WWP1: single-cell sequencing (PMID 28457750)
- YPEL2: single-cell sequencing (PMID 28457750)
- ZBTB20: single-cell sequencing (PMID 28457750)
- ZFAND5: single-cell sequencing (PMID 28457750)
- ZFP91: single-cell sequencing (PMID 28457750)
- ZMYM3 (zinc finger MYM-type containing 3): single-cell sequencing (PMID 28457750)
- ZNF280B: single-cell sequencing (PMID 28457750)
- ZNF708: single-cell sequencing (PMID 28457750)
- ZSWIM5: single-cell sequencing (PMID 28457750)
- ZYX: single-cell sequencing (PMID 28457750)
